# Episodic ataxia type 1

Organism: Homo sapiens
Source: DisGeNET, all sources
Class: Disease or Syndrome

Score 0.3 or more (1):
KCNA1

Score below 0.1, mostly text-mined (15):
- CACNA1A (calcium voltage-gated channel subunit alpha1 A)
- GRK2 (G protein-coupled receptor kinase 2)
- GABRG2 (gamma-aminobutyric acid type A receptor subunit gamma2)
- HMGB1 (high mobility group box 1)
- KCNA5 (potassium voltage-gated channel subfamily A member 5)
- KCNA6 (potassium voltage-gated channel subfamily A member 6)
- KCNQ2 (potassium voltage-gated channel subfamily Q member 2)
- KCNQ3 (potassium voltage-gated channel subfamily Q member 3)
- PRKCA (protein kinase C alpha)
- PRKCB (protein kinase C beta)
- SCN1A (sodium voltage-gated channel alpha subunit 1)
- SSRP1 (structure specific recognition protein 1)
- STAT4 (signal transducer and activator of transcription 4)
- TNFRSF12A (TNF receptor superfamily member 12A)
- PRRT2 (proline rich transmembrane protein 2)

UMLS: C1719788
